carbamoyl-phosphate synthase (glutamine-hydrolyzing) activity
Bos taurus, Gene Ontology annotations

Catalysis of the reaction: hydrogencarbonate + L-glutamine + 2 ATP + H2O = carbamoyl phosphate + L-glutamate + 2 ADP + phosphate + 2 H+.

Identifier: GO:0004088
Synonyms: carbamoyl phosphate synthase (glutamine-hydrolyzing) activity
Parent terms: is a carbon-nitrogen ligase activity, with glutamine as amido-N-donor
Aspect: molecular function
Evidence codes: IBA biological aspect of ancestor; IEA electronic annotation

Genes annotated directly (2):
- CAD (carbamoyl-phosphate synthetase 2, aspartate transcarbamylase, and dihydroorotase): contributes to, IBA | enables, IEA
- CPS1 (carbamoyl-phosphate synthase 1): enables, IEA
